UDP-glucose transmembrane transport into endoplasmic reticulum
Aspergillus nidulans FGSC A4, Gene Ontology annotations

The directed movement of UDP-glucose from cytosol to endoplasmic reticulum.

Identifier: GO:0120112
Parent terms: is a UDP-glucose transmembrane transport; is a cytosol to endoplasmic reticulum transport
Aspect: biological process
Evidence codes: IEA electronic annotation

Genes annotated directly (1):
- hut1: involved in, IEA
